Organism: Mus musculus
Source: miEAA, miRTarBase mature

microRNAs (1):
- mmu-miR-9-5p

microRNA set: Cdc73
